# regulation of interleukin-23 production

Organism: Homo sapiens
Source: Harmonizome dataset GO Biological Process Annotations 2015
Set type: biological process

Any process that modulates the frequency, rate, or extent of interleukin-23 production. (Gene Ontology, GO_0032667)

Genes (7):
IFNG, IL17RA, IL17A, CSF2, TLR4, MYD88, RAC1

Link: http://amigo.geneontology.org/amigo/term/GO:0032667
